PMC7873896 F2
Homo sapiens, Enrichr library PFOCR Pathways 2023

Study: PMC7873896
Set type: genes read from a pathway figure of a published paper
Resource: https://pfocr.wikipathways.org/

Genes (10):
LGR5 RNF43 RYK LRP6 ANKRD6 CDK14 LRP5 GSK3B CDH1 APC
